Organism: Homo sapiens
Source: miEAA, miRBase Seed family mature

microRNAs (2):
- hsa-miR-301a-5p
- hsa-miR-301b-5p

microRNA set: CUCUGAC
